neuroblast NB3-3
Drosophila melanogaster, FlyBase phenotype annotations (phenotypic class, or the anatomical structure affected)

Neuroblast that delaminates predominantly at S4 (Schmid et al., 1999). Its first embryonic division produces a ganglion mother cell, which generates a motor neuron (Baumgardt et al., 2014; Wang et al., 2022). Subsequent divisions are type 0, self-renewing and directly producing EL neurons as a Notch OFF hemilineage (Baumgardt et al., 2014; Wang et al., 2022). In the embryo, one of these neuroblasts can be found in each hemisegment from S2-A9 (Birkholz et al., 2013; Urbach et al., 2016). In the larva, it resumes proliferation in all thoracic segments (Lacin and Truman, 2016). The neurons that develop from this neuroblast after larval hatching form postembryonic lineage 8 (Lacin and Truman, 2016).

Identifier: FBbt:00001422
Synonyms: lineage 8 neuroblast; lineage NB3-3 neuroblast; NB 8; neuroblast 8; neuroblast NB3-3
Parent terms: is a stage 4 neuroblast; is a segmentally-repeated neuroblast

Genes whose perturbation gives this phenotype (8):
- brk (brinker): brk<E427> PMID:10727857
- nab (nab): nab<SH143> (embryonic stage) PMID:18948419; nab<G26> (embryonic stage) PMID:18948419
- cas (castor): cas<20-1> (embryonic stage) PMID:18948419
- SoxN (SoxNeuro): SoxN<U6-35> PMID:12183374; SoxN<GA1192> PMID:12183372
- Antp (Antennapedia): Antp<25> (embryonic stage) PMID:18948419
- hh (hedgehog): hh<19> PMID:8951072
- sqz (squeeze): sqz<ie> (embryonic stage) PMID:18948419; sqz<02102> (embryonic stage) PMID:18948419
- pdm2 (POU domain protein 2): pdm2<UAS.Tag:HA> (embryonic stage) PMID:18948419
